# cellular response to morphine

Organism: Bos taurus
Source: Gene Ontology annotations
Aspect: biological process
Evidence codes: IEA electronic annotation

Any process that results in a change in state or activity of a cell (in terms of movement, secretion, enzyme production, gene expression, etc.) as a result of a morphine stimulus. Morphine is an opioid alkaloid, isolated from opium, with a complex ring structure.

Genes annotated directly (2):
- OPRM1 (opioid receptor mu 1): involved in, IEA
- PPP1R9B (protein phosphatase 1 regulatory subunit 9B): involved in, IEA

Identifier: GO:0071315
Parent terms: is a response to morphine; is a cellular response to isoquinoline alkaloid
